Organism: Homo sapiens
Source: Enrichr library ClinVar 2025
Set type: genes associated with a disease
Resource: https://www.ncbi.nlm.nih.gov/clinvar/

Genes (86):
ACTA1, ACTG1, ADCY5, AFG2B, ALG13, AMT, ANKRD11, ARID1A, ARID1B, ASNS, ATP1A3, ATP6V1B2, BCL11A, BRAF, BRCA2, CA2, CACNA1A, CACNA1C, CENPF, CLCN3, CSNK2A2, DDX3X, DEAF1, DHX37, DPYD,
EP300, FBXL4, FGFR3, GABRB3, GNB1, HNRNPH2, HUWE1, INTS1, KCNB1, KDM3B, KDM6B, KIF11, KIF1A, KLHL7, LLGL1, MAGEL2, MEA1, MECP2, NADSYN1, NDUFS3, NF1, NGLY1, NIPBL, NSD1, NSD2,
OCRL, PAFAH1B1, PCDH10, PDHA1, PIGN, PIGT, POTEF, PPFIA3, PPP1CB, PPP2R5D, PRRT2, PTEN, RBM10, RNASE1, ROBO1, RSPH4A, SETD1B, SHANK3, SLC6A1, SMAD4, SMARCC2, SPART, SPRED1, SRCAP, SRSF1,
STXBP1, SYNGAP1, TAC4, TCF20, TNRC6B, TRIM8, TTR, TWIST1, WAC, WDFY3, WWOX

Gene set: NEURODEVELOPMENTAL DELAY
